# aromatic amino acid transport

Organism: Candida albicans SC5314
Source: Gene Ontology annotations
Aspect: biological process
Evidence codes: IMP mutant phenotype

The directed movement of aromatic amino acids, amino acids with aromatic ring, into, out of or within a cell, or between cells, by means of some agent such as a transporter or pore.

Genes annotated directly (1):
- ARO1 (Aro1p): acts upstream of or within, IMP PMID:39918333

Further genes annotated to more specific terms (2):
- AVT4 (Avt4p)
- CAALFM_C604110WA (aspartate/glutamate transporter)

Identifier: GO:0015801
Parent terms: is a carboxylic acid transport; is a nitrogen compound transport
Child terms with annotated genes: tyrosine transport (1); L-histidine transmembrane transport (2); L-histidine transport (2)
